Set: Monkeypox virus Zaire-96-I-16 IEV and EEV membrane glycoprotein (gene: A36R)
Species: Homo sapiens
Database: Enrichr library Virus-Host PPI P-HIPSTer 2020
Set type: human proteins that interact, or are predicted to interact, with a virus or viral protein
Resource: http://phipster.org/

Genes (132):
PF4V1 CLEC10A ASGR2 CLEC11A SFTPA2 REG1A ASGR1 KLRC3 KLRB1 CLEC7A TUBB ATM CD248 CLEC2L CLEC2A YWHAG CLEC4C KLRC2 MRC1 ULBP2 CLEC4M FCER2 CD207 KLRF2 FCGRT
GRB2 CCL28 CD72 XCL2 SFTPD YWHAZ HLA-A HLA-C REG3A OLR1 CLEC18C DGCR2 NCAN HLA-DRA CLEC14A CLEC6A MRC2 CLEC3A CLEC4A CXCL5 REG4 RAET1L HLA-DMA PKD1 CLEC4F
STAT1 COLEC10 CLEC12A PLA2R1 BCAN CD69 HLA-G SRC FN1 CLEC4D EGFR VCAM1 YWHAH HFE KLRK1 HLA-H COLEC11 B2M CCL25 YWHAE STAT3 HLA-DRB1 ULBP1 PKD1L2 HLA-DPA1
PABPC1 YWHAQ CLEC9A PF4 CLEC1B TNR PKD1L3 HLA-E CLEC2D VCAN APP KLRD1 REG1B ICOSLG HLA-DQA2 PSMD4 CXCL1 KLRC1 CD1C CD209 KLRG1 CLEC4G PRG2 A8MT79 CLEC17A
SFTPA1 SELE CLEC1A CSNK2A1 CLEC3B KLRF1 HSPA5 CXCL9 CLEC4E ENO1 YWHAB LY75 CD302 HLA-B CLEC5A PRG3 CLEC12B COLEC12 CD93 TAPBPL HLA-DRB3 ACAN CLEC18A CXCL3 SFN
CLEC2B KLRG2 BAG3 CXCL6 MBL2 REG3G CD1E
